Organism: Homo sapiens
Source: Enrichr library PFOCR Pathways 2023
Set type: genes read from a pathway figure of a published paper
Resource: https://pfocr.wikipathways.org/

Genes (9):
- CDH1 (cadherin 1)
- HMGA2 (high mobility group AT-hook 2)
- MYC (MYC proto-oncogene, bHLH transcription factor)
- RDX (radixin)
- RHOA (ras homolog family member A)
- SOX4 (SRY-box transcription factor 4)
- TNC (tenascin C)
- ZEB1 (zinc finger E-box binding homeobox 1)
- ZEB2 (zinc finger E-box binding homeobox 2)

Set: PMC4314215 F4
Study: PMC4314215
